UDP-N-acetyl-D-glucosamine biosynthesis II
Saccharomyces cerevisiae, YeastCyc, ConsensusPathDB

Genes (4):
QRI1, GFA1, PCM1, GNA1
